response to temperature stimulus
Canis lupus familiaris, Gene Ontology annotations

Any process that results in a change in state or activity of a cell or an organism (in terms of movement, secretion, enzyme production, gene expression, etc.) as a result of a temperature stimulus.

Identifier: GO:0009266
Synonyms: response to thermal stimulus
Parent terms: is a response to abiotic stimulus
Child terms with annotated genes: response to heat (43); response to cold (13); detection of temperature stimulus (8); thermosensory behavior (1)
Aspect: biological process
Evidence codes: IEA electronic annotation; ISS sequence or structural similarity

Genes annotated directly (1):
- UCP1 (uncoupling protein 1): involved in, IEA; ISS

Further genes annotated to more specific terms (60):
A0A8I3MH27, A0A8I3MNH1, A0A8I3MWT2, A0A8I3NHK3, A0A8I3PZH8, APPL2, BAG3, CHRNA7, CIDEA, CIRBP, CKM, CLPB, CRYAA, CRYAB, DAXX, DHX36, DNAJA1, DNAJA2, DNAJA3, DNAJA4, DNAJB1, EIF2AK3, EIF2B5, EPHB1, FGF1,
GCLC, GRIK2, HIKESHI, HMOX1, HSBP1, HSBP1L1, HSP90AA1, HSP90AB1, HSPB1, HSPB2, HSPB6, IL1A, MAP2K7, MMP24, MTOR, NMI, NOS1, NUP160, PRKACA, SAXO1, SCN10A, SCN11A, SCN9A, SCRN3, SLC25A27,
SLU7, TCIM, TPR, TRPA1, TRPV1, TRPV4, UCP2, UCP3, VCP, ZNF516
